Organism: Homo sapiens
Source: ChEA3 tissue library, circulatory
Content: genes co-expressed with the factor in samples of this tissue

Co-expressed genes (300):
YDJC, DOHH, SPATA2L, NOC4L, SLC66A1, RBM42, CXXC1, MCAT, FPGS, RNF126, RPUSD1, ZBTB48, MRPL38, ENDOG, CTU2, NUBP2, STK11IP, ZNF408, TRMT61A, PEX16, GFER, WDR18, RCE1, LRRC14, UBE2J2,
DDX28, CEP131, PRICKLE3, ATG4B, AXIN1, DUS1L, SLX9, MRPL28, LRFN4, ADRM1, KTI12, NELFB, KLF16, LRWD1, KPTN, TMUB1, MIIP, ZNF837, MRPS34, DDX54, POLRMT, NLE1, C1orf159, ARHGAP39, CCDC22,
ACD, CLUH, TPGS1, PPP1R16A, DHX34, PTGES2, GPKOW, ZGPAT, BOP1, SLC52A2, PUF60, PPAN, TRAF2, SLC66A2, TMEM222, E4F1, SMYD5, SIRT7, PUSL1, VPS4A, EMC9, ATAD3A, RITA1, THAP4, RRP1,
MBLAC1, SLC25A39, BRMS1, NSMF, OGFR, SGTA, CTDP1, SLC4A2, FAM110A, PDCD2L, ECE2, ZNF707, CCDC137, MRPL4, THAP7, ZNF696, FAM174C, ATXN7L2, ZNF777, UCK1, NOC2L, CSNK1G2, DGCR6L, ENTR1, ENKD1,
CTU1, TOP1MT, SMPD2, KATNB1, PEX10, SPOUT1, TAF6L, FBXO17, PEX14, GET4, SELENOO, GNB1L, TRABD, ZNF653, ADAT3, DECR2, CNIH2, POLR2E, BRAT1, SAC3D1, BYSL, MRPL12, CYC1, AURKAIP1, TRAF4,
BBLN, GPS1, SDHAF1, PIN1, ZNF628, WDR46, COMTD1, TRAP1, PYCR3, C8orf82, CHMP1A, GPATCH3, PRR7, TSEN54, SIRT6, TBL3, RASSF7, ZNF335, MRGBP, SNX8, MFSD12, UBL4A, GLTPD2, WRAP73, DDX49,
XAB2, DUS3L, YJU2, HSPBP1, PRPF31, ZNF593, RRP9, CFAP410, ZNF598, ATP5F1D, BSG, INTS11, GCAT, F12, IMP4, SLC39A3, TPRN, C19orf47, STUB1, RHOT2, MYG1, IRAK1, SART1, NDUFS8, ESS2,
DNTTIP1, THOP1, PRMT1, ADISSP, TRIM11, SSNA1, PELP1, TMEM160, SLC25A10, TRIM28, C19orf48P, TSEN34, TMEM11, RBM38, TCF25, ASPSCR1, TRADD, PRPF6, ABHD16B, PLEKHM2, SDF2L1, MRPS2, CLPP, NR2F6, C1QTNF12,
RPS19BP1, PDF, TELO2, ATG101, COMMD5, ATAD3B, RPS6KA4, FBXL6, ALKBH4, PAXX, GRK6, MACROD1, ZMYND19, CCDC124, ZNF205, ARMC5, GNB2, CCNQ, MYBBP1A, HGS, FBXW5, UQCRC1, DHX30, ZNHIT2, HES4,
ISOC2, GAS2L1, PES1, ADPRS, OTUD5, RPUSD2, OVCA2, VARS1, TOMM40, WASH7P, PEPD, SH2B2, TMEM86B, DHRS13, R3HDM4, MECR, GRWD1, AAMP, RAC3, ESRRA, TSSC4, EIF6, MLST8, CCDC102A, HMG20B,
MRPL41, DPH2, CDC34, MAP7D1, SCO2, PEMT, PPCDC, RPS6KB2, CDK5, RHBDD2, CDPF1, NOSIP, PANK4, NDUFB11, IMPDH1, RHOD, KLHL17, ATG4D, EMC6, ZDHHC12, RNF220, HRAS, ANTKMT, DEF8, ELAC2,
ERI3, TARBP2, CPTP, MIGA2, ALG1, ZFPM1, NOL12, AUP1, NTMT1, ZNF282, PRR22, PDXP, EMC8, CACTIN, IDH3B, MAP2K2, ATP6V0E2, LRFN1, PPFIA3, ADCK5, EXOC3, TAB1, RNF166, ECI1, SLC2A4RG

Transcription factor: ZNF787 (zinc finger protein 787)
